regulation of cellular component organization (GO:0051128)
Caenorhabditis elegans, WormEnrichr library GO Biological Process AutoRIF Predicted zscore

Set type: genes predicted for the term from their co-expression with genes already linked to it

Genes (200):
hmp-1, atrn-1, zoo-1, adr-1, bet-2, sma-1, F08G2.7, magi-1, dgn-1, grdn-1, spt-5, syg-2, inx-3, madd-2, ptr-19, frm-5.1, cht-1, hbl-1, let-413, sax-3, igcm-1, R09E10.5, C52B9.8, dip-2, ama-1,
elks-1, dpy-27, spat-3, tln-1, crt-1, unc-40, prp-8, afd-1, rig-4, C14B9.2, dpy-22, cnt-2, gogo-1, sdn-1, epi-1, mtm-5, cdh-1, R03H10.2, git-1, sdc-3, mig-10, shn-1, lrp-2, ced-11, T26C12.3,
lin-13, Y75B8A.6, smc-3, pbrm-1, mab-20, efn-4, syd-2, sym-1, fbn-1, dcp-66, unc-44, sup-37, ptrn-1, sop-2, hum-6, mig-15, C35E7.5, abl-1, fln-2, C06B8.7, ajm-1, let-4, mbk-1, nlr-1, pqn-15,
dys-1, unc-84, F46H5.4, let-526, F39C12.1, swsn-1, cdh-5, mig-38, osg-1, apa-2, din-1, swsn-4, ssl-1, sptf-3, ebax-1, noah-1, F53B3.5, pqn-87, let-268, lin-12, ddr-2, sup-26, let-418, crb-1, F44F1.6,
lam-1, spc-1, pqn-65, pop-1, hlb-1, F10G8.8, nsy-1, cfz-2, C09F9.2, lgl-1, gex-2, set-16, dpy-21, syg-1, ten-1, top-2, pxd-1, clec-78, chd-3, eat-20, cdh-3, src-1, C46C2.2, gck-4, enpl-1,
pdi-2, alg-2, set-19, cam-1, myrf-2, igcm-3, jac-1, wnk-1, pxn-2, alg-1, ptp-3, vab-10, cutl-25, igdb-2, cdh-4, gei-4, hcp-6, pqn-80, sor-1, nid-1, epg-7, hrpr-1, dlg-1, dex-1, ldb-1,
lron-11, bltp-3B, chd-7, col-99, swsn-7, sec-16A.2, hsp-3, Y43F8B.7, cec-8, fbxc-51, bed-2, lam-2, plx-2, sam-10, citk-1, noah-2, uggt-1, ver-3, lact-5, T09B4.5, ztf-6, Y39G10AR.11, unc-70, gei-8, coh-1,
unc-73, lrk-1, aat-3, baz-2, F33H2.3, ncam-1, dnj-27, cdc-25.2, T28C6.7, pkn-1, trr-1, lam-3, W05B2.2, lrch-1, W01C8.5, hmr-1, vav-1, emb-5, lin-17, unc-5, fasn-1, cbp-1, nhr-25, rga-9, pat-3
